Organism: Candida tropicalis MYA-3404
Source: Gene Ontology annotations
Aspect: biological process
Evidence codes: IEA electronic annotation

Genes annotated directly (1):
- CTRG_03949 (serine/threonine protein kinase): acts upstream of or within, IEA

GO term: peptidyl-threonine phosphorylation
The phosphorylation of peptidyl-threonine to form peptidyl-O-phospho-L-threonine.
Identifier: GO:0018107
Parent terms: is a protein phosphorylation
